Gene list: PMC7603555-8790531.f1.docx-0-AHDC1 AHDC1
Species: Homo sapiens
Database: Enrichr library Rummagene transcription factors
Study: PMC7603555
Set type: gene sets mined from supplementary tables of open-access papers
Resource: https://rummagene.com/

Genes (16):
- SATB2 (SATB homeobox 2)
- BMP4 (bone morphogenetic protein 4)
- PLEKHA5 (pleckstrin homology domain containing A5)
- CYRIA (CYFIP related Rac1 interactor A)
- GLI1 (GLI family zinc finger 1)
- MID1 (midline 1)
- FOXE1 (forkhead box E1)
- SPRY2 (sprouty RTK signaling antagonist 2)
- SLC32A1 (solute carrier family 32 member 1)
- NOG (noggin)
- TFAP2A (transcription factor AP-2 alpha)
- CFAP57 (cilia and flagella associated protein 57)
- IRF6 (interferon regulatory factor 6)
- COLEC11 (collectin subfamily member 11)
- SIX6 (SIX homeobox 6)
- DLX4 (distal-less homeobox 4)
